Epithelial cells, Heart
Mus musculus, singleCellBase

Papers: A cellular atlas of Pitx2- dependent cardiac development | Type V Collagen in Scar Tissue Regulates the Size of Scar after Heart Injury
Tissue: Heart

Markers, PMID 31201182 (1):
Epcam

Markers, PMID 32621799 (7):
C3 Dmkn Igfbp6 Lgals7 Msln Ptgis Upk3b
